# histone H1 reader activity

Organism: Mus musculus
Source: Gene Ontology annotations
Aspect: molecular function
Evidence codes: ISO sequence orthology

A histone reader that specifically binds either to an unmodified histone H1 or a form modified by a post-translational modification on a specific residue. The most common PTMs on histones are methylation, acetylation and phosphorylation.

Genes annotated directly (1):
- L3mbtl1 (L3MBTL1 histone methyl-lysine binding protein): enables, ISO PMID:19144645

Further genes annotated to more specific terms (3):
Cbx3, Cbx1, Cbx5

Identifier: GO:0140128
Parent terms: is a histone reader activity
Child terms with annotated genes: histone H1K26me1 reader activity (4); histone H1K26me2 reader activity (4)
